# WM-88

Organism: Homo sapiens
Source: Enrichr library DepMap CRISPR GeneDependency CellLines 2023
Set type: genes whose CRISPR knockout reduces the fitness of a cancer cell line
Resource: https://depmap.org/

Genes (448):
AARSD1 ABHD15 ADAM11 ADAT3 ADNP ADSS2 AHR AIP ANKRD17 AOC3 AP3B1 APC AQP7 ARF1 ARHGAP11A ARHGAP27 ARHGEF11 ARID1B ARID2 ARRDC3 ASF1A ATP5MC1 ATP5MG ATP5PO ATRX
AUNIP BAP1 BARD1 BARHL2 BAZ1B BORCS7 BORCS8 BRAF BRAP BRCA1 BRIP1 BRK1 BTAF1 C16orf95 C17orf58 C1D C1QBP C9orf78 CA5A CACNB3 CAD CARS2 CBLN4 CCDC12 CCDC121
CCDC137 CCDC51 CCDC74B CCND3 CD1D CD2BP2 CDCA3 CDK6 CDV3 CENPP CEP295 CEP43 CEP63 CHCHD3 CHID1 CHTF18 CHTF8 CHTOP CIAO2A CIART CIMAP1A CIT CMIP CNN2 CNOT2
COA7 COASY COMMD3 COX18 COX4I1 COX6B1 COX6C COXFA4 CPLANE2 CPNE7 CRTC3 CRYBB3 CRYGD CTDNEP1 CYB5R4 CYC1 DCAKD DCPS DDN DGKZ DIAPH1 DICER1 DLD DLST DNAJA1
DNAJB6 DNAJC13 DNAJC19 DNAJC21 DND1 DPPA2 DPPA5 DPY19L2 DPY30 DRAP1 DRG1 DSCC1 DTD1 DUXA E2F1 EGLN2 EGR2 EHMT2 EIF3L ELOA ELOF1 EMC4 EMC6 EXO1 EXOC8
FAAP100 FAAP20 FAAP24 FAM107A FAM171A2 FAM185A FANCA FANCF FANCM FBXO22 FCHO2 FERMT2 FIMP1 FOXO3 FPGS FRG2C GFM1 GLRX5 GNPNAT1 GOLGA6D GOLGA8M GOLGA8R GON4L GPATCH1 GPR137
GPR37L1 GSDMA GTSE1 H1-2 H3C3 H4C1 HAPLN2 HAPLN4 HAPSTR1 HAX1 HDGFL2 HIGD2A HM13 HNRNPA2B1 HNRNPA3 HOXC5 HSD3B1 HSF1 HSPA14 HTT ICE2 ICMT IER3IP1 ILK INS
IPMK IPPK ITGAV ITPK1 JUNB KATNB1 KDM8 KEAP1 KHSRP KIAA2013 KIF18B KIF2C KMT2B KMT2D KNTC1 KRT31 KRT33A KRTAP10-9 KXD1 LARS2 LCMT1 LDLRAD1 LENG1 LGALS9 LIG1
LLPH LMF2 LRRC28 LRRC37A3 LRRC37B LRRC43 LSM12 LSM14A MACIR MAFF MAP1LC3B MAPK1 MARCHF9 MARCKS MBTD1 MDM2 MDM4 MED23 MED24 MED25 MED7 METTL1 MEX3B MGA MITF
MLX MMGT1 MRPL15 MRPL23 MRPL28 MRPL3 MRPL50 MRPL58 MRPL9 MRPS25 MRPS31 MT2A MTCH2 MTERF3 MTMR6 MTMR9 MUS81 MXRA7 MYG1 NAALADL1 NCOA4 NDUFA2 NDUFA8 NDUFB4 NFATC2IP
NFKBIE NGLY1 NKAPD1 NME8 NMNAT1 NONO NOS1AP NPEPPS NR2C2AP NSMCE4A NSUN5 NTAN1 NUDT16L1 NUTM2A OR1E2 OR2T2 OR2T5 OR7G1 ORAI3 OXSM PABIR1 PAGR1 PAXIP1 PDCD5 PDCD6IP
PDPR PDXDC1 PDZK1 PER2 PGM3 PHF12 PHLDA2 PIN4 PLEKHM1 PLG PNKP POC1A POLE3 POLE4 POLR1G PPIP5K1 PPM1D PPM1G PPME1 PPP2R2A PPP6C PPP6R3 PRAMEF18 PRDX1 PRODH2
PSMC3IP PSME1 PSME3 PSTK PTBP1 PTEN PTK2 PTP4A1 PTTG1 PXN QRICH1 RAB10 RAB14 RAB21 RAB7A RAD54L2 RAPH1 RASA4 RBM5 RBSN RCN2 REV3L RFK RFX5 RHBDF1
RHOA RIF1 RILP RIT1 RNASEH2C RNF168 RPIA RPUSD3 SCAF1 SCG5 SCNM1 SCYL1 SDHAF2 SDHB SEPHS2 SETD2 SFR1 SGCE SH3BP5L SIGLEC8 SINHCAF SLC20A1 SLC25A28 SLC31A1 SLC35D2
SLC4A7 SLX9 SMARCA4 SMPD4 SMS SNRNP48 SOX10 SOX9 SPARCL1 SPTSSA SREK1 SRSF5 STAG2 STAMBP STARD7 STAT2 STK11 STK40 STRC SUPT20H SUSD4 SUZ12 TACC3 TADA2B TADA3
TAF6L TAFAZZIN TFAP4 THOC6 THUMPD1 TIPE2 TIPRL TMEM201 TMEM230 TRIM61 TRIR TRIT1 TRMT10C TSC1 TSC2 TSEN34 TUBE1 TXNRD1 TYRO3 UBA5 UBAP2L UBB UBE2O UBE2Q1 UBE2S
UBE2Z UCHL5 UFM1 UMPS UQCC1 UQCR10 USP1 USP14 UXS1 VAPA VCPIP1 VPS26A VPS29 VPS45 VPS52 VPS8 VPS9D1 WAC WAPL WARS2 WASHC2C WBP4 WDR48 WDR6 WDR73
WDR91 WDTC1 WRN XRCC1 XRCC2 XRCC4 XTBD1 XYLT2 YTHDF2 ZC3H10 ZC3H3 ZFAND5 ZFP36L2 ZFR ZMIZ1 ZNF169 ZNF276 ZNF511 ZNF593 ZNF658 ZNF687 ZNF699 ZW10
